GO term: 3-hydroxyacyl-CoA dehydratase activity
Species: Mus musculus
Database: Gene Ontology annotations
Description: Catalysis of the reaction: a 3-hydroxy-fatty acyl-CoA = a (2E)-enoyl-CoA + H2O.
Identifier: GO:0018812
Parent terms: is a enoyl-CoA hydratase activity
Child terms with annotated genes: (2E)-enoyl-CoA hydratase activity (5); (2E)-butenoyl-CoA hydratase activity (2)
Aspect: molecular function
Evidence codes: IBA biological aspect of ancestor; IEA electronic annotation; IMP mutant phenotype; ISO sequence orthology; ISS sequence or structural similarity

Genes annotated directly (8):
- Echs1 (enoyl Coenzyme A hydratase, short chain, 1, mitochondrial): enables, IEA
- Ehhadh (enoyl-Coenzyme A, hydratase/3-hydroxyacyl Coenzyme A dehydrogenase): enables, IMP (part of fatty acid biosynthetic process; part of fatty acid beta-oxidation using acyl-CoA oxidase) PMID:34651140; IEA
- Hacd1 (3-hydroxyacyl-CoA dehydratase 1): enables, IBA; ISO
- Hacd2 (3-hydroxyacyl-CoA dehydratase 2): enables, IBA; ISO
- Hacd3 (3-hydroxyacyl-CoA dehydratase 3): enables, IBA
- Hacd4 (3-hydroxyacyl-CoA dehydratase 4): enables, IBA
- Hadha (hydroxyacyl-CoA dehydrogenase trifunctional multienzyme complex subunit alpha): enables, ISS; ISO; IEA
- Hsd17b4 (hydroxysteroid (17-beta) dehydrogenase 4): enables, IMP (part of fatty acid biosynthetic process; occurs in peroxisomal matrix) PMID:10748062; ISO; IEA

Further genes annotated to more specific terms (1):
- Cdyl (chromodomain protein, Y chromosome-like)
